regulation of cell diameter
Homo sapiens, Gene Ontology annotations

Any process that modulates the diameter of a cell, the length of a line segment that crosses through the center of a circular section through a cell.

Identifier: GO:0060305
Parent terms: is a regulation of cell size
Aspect: biological process
Evidence codes: IDA direct assay

Genes annotated directly (1):
- PLEK (pleckstrin): involved in, IDA PMID:10995449
